microRNA set: regulation of histone H4 acetylation
Species: Homo sapiens
Database: miEAA, miRPathDB GO Biological process mature

microRNAs (2):
hsa-miR-21-5p, hsa-miR-9-5p
